RTP801 messenger RNA (RTP801 mRNA)
Therapeutic Target Database, clinical trial target

Gene: DDIT4
Synonyms: RTP801 (mRNA); REDD1 (mRNA); REDD-1 (mRNA); Protein regulated in development and DNA damage response 1 (mRNA); HIF-1 responsive protein RTP801 (mRNA); DNA damage-inducible transcript 4 protein (mRNA)
Class: mRNA target
Function: Inhibition of mTORC1 is mediated by a pathway that involves DDIT4/REDD1, AKT1, the TSC1-TSC2 complex and the GTPase RHEB. Plays an important role in responses to cellular energy levels and cellular stress, including responses to hypoxia and DNA damage. Regulates p53/TP53-mediated apoptosis in response to DNA damage via its effect on mTORC1 activity. Its role in the response to hypoxia depends on the cell type; it mediates mTORC1 inhibition in fibroblasts and thymocytes, but not in hepatocytes. Required for mTORC1-mediated defense against viral protein synthesis and virus replication. Inhibits neuronal differentiation and neurite outgrowth mediated by NGF via its effect on mTORC1 activity. Required for normal neuron migration during embryonic brain development. Plays a role in neuronal cell death. Regulates cell growth, proliferation and survival via inhibition of the activity of the mammalian target of rapamycin complex 1 (mTORC1).

Drugs by highest clinical status
Phase 2: PF-4523655
